Organism: Homo sapiens
Source: Harmonizome dataset DISEASES Text-mining Gene-Disease Association Evidence Scores
Set type: disease
Association: gene-disease associations from automated text-mining of biomedical literature
Measurement: association by text-mining

Genes (45):
NR5A2, INHA, PTHLH, HSD3B1, CALB2, PIWIL4, ESR1, PTH, POMC, LHCGR, MLANA, PROK1, AFP, GPER1, NR5A1, GNRH1, ATP5PO, CYP21A2, MXI1, AR, KITLG, LTB4R, UBA52, INSL3, GNAS,
HSD17B6, STAR, SRY, ADCY2, GHSR, OSM, HSD17B1P1, CYP19A1, PRL, IFNA21, LPL, SLC17A5, IFNA17, LGALS7, TP53, GATA4, CSH1, CSH2, KIT, SMUG1

Set: leydig cell tumor
